protein localization to adherens junction
Xenopus tropicalis, Gene Ontology annotations

Any process in which a protein is transported to, and/or maintained at the adherens junction.

Identifier: GO:0071896
Synonyms: protein localisation in adherens junction; protein localisation in cell-cell adherens junction; protein localisation to adherens junction; protein localisation to cell-cell adherens junction; protein localization in adherens junction; protein localization in cell-cell adherens junction
Parent terms: is a protein localization to cell-cell junction
Aspect: biological process
Evidence codes: IBA biological aspect of ancestor

Genes annotated directly (1):
- mpp7 (MAGUK p55 scaffold protein 7): involved in, IBA
